GO term: Ctf18 RFC-like complex
Species: Macaca mulatta
Database: Gene Ontology annotations
Description: A heptameric complex related to replication factor C, which loads the DNA polymerase processivity factor proliferating cell nuclear antigen (PCNA) onto DNA and plays a vital role in chromosome cohesion. In Saccharomyces the subunits are known as Ctf18p, Rfc2p, Rfc3p, Rfc4p, Rfc5p, Dcc1p, and Ctf8p.
Identifier: GO:0031390
Synonyms: Ctf18-RFC; Ctf18-RLC; RFC (Ctf18)
Parent terms: is a nuclear protein-containing complex; part of chromosome
Aspect: cellular component
Evidence codes: IBA biological aspect of ancestor; IEA electronic annotation

Genes annotated directly (1):
- DSCC1 (DNA replication and sister chromatid cohesion 1): part of, IEA; IBA

Genes annotated directly: part of, IEA (6):
- CHTF18 (chromosome transmission fidelity factor 18)
- CHTF8 (chromosome transmission fidelity factor 8)
- RFC5 (replication factor C subunit 5)
- RFC4 (replication factor C subunit 4)
- RFC2 (replication factor C subunit 2)
- RFC3 (replication factor C subunit 3)
